# mitochondrial fusion

Organism: Homo sapiens
Source: Harmonizome dataset GO Biological Process Annotations 2023
Set type: biological process
Association: gene-biological process associations from curated gene annotations
Measurement: association by literature curation

Merging of two or more mitochondria within a cell to form a single compartment. (Gene Ontology, GO_0008053)

Genes (19):
MIGA2, MIEF1, FIS1, STOML2, OPA1, THG1L, MIEF2, GDAP1, MFN1, MFN2, RCC1L, MIGA1, BCL2A1, USP30, MCL1, BAX, PLD6, MFF, CHCHD3

Link: http://amigo.geneontology.org/amigo/term/GO_0008053
